Gene list: PMC2777340__F4
Species: Homo sapiens
Database: Harmonizome dataset PFOCR Pathway Figure Associations 2023
Description: Drosophila insulin signaling pathway (Pathway Figure Optical Character Recognition, )
Study: PMC2777340
Link: https://pfocr.wikipathways.org/figures/PMC2777340__F4.html
Set type: pathway

Genes (8):
GRB2, PDK1, PTEN, RHEB, RICTOR, SHE, TSC1, TSC2
